# epidermal growth factor receptor binding (GO:0005154)

Organism: Mus musculus
Source: miEAA, GO Annotations indirect mature

microRNAs (49):
mmu-let-7b-5p mmu-miR-146a-3p mmu-miR-150-5p mmu-miR-15a-5p mmu-miR-17-5p mmu-miR-181a-5p mmu-miR-1903 mmu-miR-1927 mmu-miR-1953 mmu-miR-1958 mmu-miR-207 mmu-miR-223-3p mmu-miR-24-3p mmu-miR-26a-5p mmu-miR-291a-5p mmu-miR-291b-5p mmu-miR-297a-5p mmu-miR-301a-3p mmu-miR-301b-3p mmu-miR-3087-3p mmu-miR-31-5p mmu-miR-3102-3p mmu-miR-3105-3p mmu-miR-3110-5p mmu-miR-329-3p
mmu-miR-338-5p mmu-miR-339-5p mmu-miR-340-5p mmu-miR-3473c mmu-miR-3474 mmu-miR-34b-5p mmu-miR-362-3p mmu-miR-3971 mmu-miR-425-5p mmu-miR-466f-3p mmu-miR-466i-3p mmu-miR-467f mmu-miR-471-3p mmu-miR-5098 mmu-miR-5125 mmu-miR-5127 mmu-miR-532-3p mmu-miR-542-3p mmu-miR-582-5p mmu-miR-669f-3p mmu-miR-712-5p mmu-miR-758-3p mmu-miR-7b-5p mmu-miR-9-5p
